Disease: cataract 11 multiple types
Species: Drosophila melanogaster
Database: Alliance of Genome Resources disease annotations
Description: A cataract that has material basis in heterozygous mutation in the PITX3 gene on chromosome 10q24.
Identifier: DOID:0110249
Synonyms: CPP4; CTPP4; CTRCT11; posterior polar cataract 11; posterior polar cataract 11 with microphthalmia and neurodevelopmental abnormalities; posterior polar cataract 4
Parent terms: is a autosomal dominant disease; is a autosomal recessive disease; is a cataract
Evidence codes: IEA electronic annotation

Associated genes (1):
- Ptx1 (Ptx1): implicated via orthology, IEA based on PITX3 (Hsa)
